Relations of Homo sapiens BCL3 in curated interaction databases, through Pathway Commons

BCL3 interacts with AKT1 (BioGRID) [PMID 28689659]; ANKRD28 (IntAct/BioGRID) [PMID 23414517]; APOA1 (BIND) [PMID 15829968]; ATM (BIND) [PMID 15829968]; BAG2 (BioGRID) [PMID 20547759]; BARD1 (BioGRID/HPRD) [PMID 10362352]; BCL10 (IntAct/BioGRID) [PMID 16280327]; BIRC2 (BIND) [PMID 15829968]; BIRC3 (BIND) [PMID 15829968]; CCND1 (BIND) [PMID 15829968]; CD82 (BIND) [PMID 15829968]; CHUK (BioGRID) [PMID 28689659]; COPS5 (BioGRID/HPRD) [PMID 10362352]; CREBBP (HPRD) [PMID 10497212]; CSTF3 (BIND) [PMID 15829968]; CTBP1 (BioGRID) [PMID 20547759, 20800578]; CTBP2 (IntAct/BioGRID) [PMID 20547759, 21988832]; CTNNB1 (BIND/BioGRID/HPRD) [PMID 15829968]; CTSD (BIND) [PMID 15829968]; CUL4A (BioGRID) [PMID 30945288]; CYLD (BioGRID) [PMID 19893491, 34853447]; DDB2 (BIND) [PMID 15829968]; DLG2 (BIND) [PMID 15829968]; EHD1 (BIND) [PMID 15829968]; EP300 (BioGRID) [PMID 10497212].
BCL3 interacts with ESR1 (BioGRID) [PMID 16331275]; FBXW8 (BioGRID) [PMID 20558726]; FGF4 (BIND) [PMID 15829968]; FLI1 (BIND) [PMID 15829968]; FLRT1 (BIND) [PMID 15829968]; FOS (BioGRID/HPRD) [PMID 10497212]; FOSL1 (BIND) [PMID 15829968]; FYN (IntAct/BioGRID/HPRD) [PMID 9576921, 16099425]; GAL (BIND) [PMID 15829968]; GSK3A (BIND/HPRD) [PMID 15469820]; GSK3B (BIND/BioGRID/HPRD) [PMID 15469820]; GSTP1 (BIND) [PMID 15829968]; GTF2A1 (BioGRID/HPRD) [PMID 9812988]; GTF2B (BioGRID/HPRD) [PMID 9812988]; GTF2H1 (BIND) [PMID 15829968]; HBB (BIND) [PMID 15829968]; HBE1 (BIND) [PMID 15829968]; HDAC1 (BIND/BioGRID/HPRD) [PMID 15469820, 16306601]; HDAC3 (BIND/BioGRID/HPRD) [PMID 15469820, 20547759]; HDAC6 (BIND/BioGRID/HPRD) [PMID 15469820]; HSPA4 (BioGRID) [PMID 20547759]; HSPA6 (IntAct/BioGRID) [PMID 30833792]; HSPH1 (IntAct/BioGRID) [PMID 30833792]; IGF2 (BIND) [PMID 15829968]; IGF2-AS (BIND) [PMID 15829968].
BCL3 interacts with JUN (BioGRID/HPRD) [PMID 10497212]; KAT5 (BIND/BioGRID/HPRD) [PMID 10362352, 15829968]; KDM1A (BioGRID) [PMID 20547759]; LCK (IntAct) [PMID 16099425]; LMO1 (BIND) [PMID 15829968]; MAPK1 (BioGRID) [PMID 28689659]; MAPK3 (BIND/HPRD) [PMID 15469820]; MAPRE1 (BioGRID) [PMID 24552808]; MEN1 (BIND) [PMID 15829968]; MMP1 (BIND) [PMID 15829968]; MRPL23 (BIND) [PMID 15829968]; N4BP2 (BioGRID/HPRD) [PMID 12730195]; NCAM1 (BIND) [PMID 15829968]; NCOA1 (BioGRID/HPRD) [PMID 10497212]; NFKB1 (BIND/IntAct/BioGRID/HPRD) [PMID 8428580, 10362352, 10469655, 14678988, 15469820, 15829968 and 4 more]; NFKB2 (BIND/IntAct/BioGRID/HPRD) [PMID 8453667, 11707390, 14678988, 15469820, 20558726, 20800578 and 2 more]; NUP58 (IntAct) [PMID 32814053]; NUP98 (BIND) [PMID 15829968]; PC (BIND) [PMID 15829968]; PIR (IntAct/BioGRID) [PMID 10362352, 25680527]; PLEKHB1 (BIND) [PMID 15829968]; PRC1 (BioGRID) [PMID 31586073]; PRCP (BIND) [PMID 15829968]; PSMB1 (BioGRID) [PMID 20558726]; PYGM (BIND) [PMID 15829968].
BCL3 interacts with RAB9A (HPRD) [PMID 11707390]; RASGRP2 (BIND) [PMID 15829968]; RBL1 (BIND) [PMID 15829968]; RCOR1 (BioGRID) [PMID 20547759]; RELA (BIND) [PMID 15829968]; RELB (BioGRID) [PMID 14678988]; RNF123 (BioGRID) [PMID 29676528]; RRM1 (BIND) [PMID 15829968]; RUVBL1 (BioGRID) [PMID 20800578]; RUVBL2 (BIND/BioGRID/HPRD) [PMID 15829968, 20800578]; RXRA (BioGRID/HPRD) [PMID 9812988]; SERPINB13 (BIND) [PMID 15829968]; SF1 (BIND) [PMID 15829968]; SHC1 (HPRD) [PMID 11707390]; SLC1A2 (BIND) [PMID 15829968]; SLC3A2 (BIND) [PMID 15829968]; SLC6A5 (BIND) [PMID 15829968]; SPI1 (BIND) [PMID 15829968]; STAT1 (BioGRID) [PMID 16306601]; STAT3 (BioGRID) [PMID 16306601]; SYT8 (BIND) [PMID 15829968]; TBL1XR1 (BioGRID) [PMID 20547759]; TBP (BioGRID/HPRD) [PMID 9812988]; TCN1 (BIND) [PMID 15829968]; TMEM41B (BIND) [PMID 15829968].
BCL3 interacts with TP53 (HPRD) [PMID 14678988]; TRAF6 (BioGRID) [PMID 29933112]; TRIM5 (BIND) [PMID 15829968]; TRIM6 (BIND) [PMID 15829968]; TSPAN32 (BIND) [PMID 15829968]; UVRAG (BIND) [PMID 15829968]; WEE1 (BIND) [PMID 15829968]; ZPR1 (BIND) [PMID 15829968].
BCL3 is in a complex with ESR1 (CORUM) [PMID 16331275]; NCOA3 (CORUM) [PMID 16331275]; RELA (CORUM) [PMID 16331275].